# gamma-tubulin ring complex

Organism: Schizosaccharomyces pombe
Source: Gene Ontology annotations
Aspect: cellular component
Evidence codes: IBA biological aspect of ancestor; IDA direct assay; IEA electronic annotation; IMP mutant phenotype; ISO sequence orthology

A complex of gamma tubulin and associated proteins thought to be formed by multimerization of gamma-tubulin small complexes. An example of this structure is found in Schizosaccharomyces pombe.

Genes annotated directly (8):
- alp16 (gamma tubulin complex GCP6 subunit Alp16): part of, IDA PMID:12134075
- alp4 (gamma tubulin complex GCP2 subunit Alp4): part of, IDA PMID:11080156; IDA PMID:17021256
- alp6 (gamma tubulin complex GCP3 subunit Alp6): part of, IDA PMID:11080156; IDA PMID:17021256
- gfh1 (gamma tubulin complex GCP4 subunit Gfh1): part of, IDA PMID:15004232
- gtb1 (gamma-tubulin): part of, IDA PMID:11080156; IBA
- mod21 (gamma tubulin complex GCP5 subunit Mod21): part of, IDA PMID:17021256
- myp2 (Myo3-like myosin II heavy chain myp2): part of, IMP PMID:30928696
- mzt1 (putative mitotic spindle organizing protein Mzt1): part of, IEA; ISO

Identifier: GO:0000931
Synonyms: gamma-TuRC
Parent terms: is a gamma-tubulin complex
